Organism: Homo sapiens
Source: Alliance of Genome Resources disease annotations
Evidence codes: IEP expression pattern

Associated genes (1):
- ENO2 (enolase 2): marker, IEP PMID:15010880

Further genes annotated to more specific terms (47):
CDKN1B, HSPA1B, FAT1, CHRNB4, SKP2, CD68, SPA17, AXIN2, MTOR, ATRX, KMT2D, CSF1R, FGFR3, RARB, CYP24A1, CCND1, E2F1, PTK2, DNMT3B, TP73, TRPA1, PIK3R1, APOA1, APOC3, RAD52,
PRLR, CHRNA3, BCL2, HBB, ATM, CHRNA9, RICTOR, ACVR1B, MAX, MTHFR, EEF2, XPO5, LAMB3, GRP, CHRNA5, ITGB1, RET, PBRM1, FOXA1, LAMC2, LAMA3, KDM6A

Disease: neuroendocrine carcinoma
A carcinoma that derives from neuroendocrine cells.
Identifier: DOID:1800
Synonyms: neuroendocrine carcinomas
Parent terms: is a neuroendocrine tumor; is a carcinoma
Child terms with annotated genes: Merkel cell carcinoma (3); lung small cell carcinoma (42); Medullary Carcinomas (2)
